Rbpj
Mus musculus, miEAA, TransmiR Transcription factors precursor

microRNAs (63):
- mmu-mir-101c
- mmu-mir-1191b
- mmu-mir-125a
- mmu-mir-129-2
- mmu-mir-132
- mmu-mir-155
- mmu-mir-182
- mmu-mir-1843a
- mmu-mir-1947
- mmu-mir-204
- mmu-mir-212
- mmu-mir-23b
- mmu-mir-24-1
- mmu-mir-27b
- mmu-mir-3061
- mmu-mir-3062
- mmu-mir-3084-1
- mmu-mir-3094
- mmu-mir-30c-1
- mmu-mir-30e
- mmu-mir-339
- mmu-mir-5098
- mmu-mir-5114
- mmu-mir-5620
- mmu-mir-6236
- mmu-mir-6387
- mmu-mir-6769b
- mmu-mir-688
- mmu-mir-6900
- mmu-mir-6901
- mmu-mir-6905
- mmu-mir-6907
- mmu-mir-6911
- mmu-mir-6926
- mmu-mir-693
- mmu-mir-6951
- mmu-mir-6952
- mmu-mir-6957
- mmu-mir-6962
- mmu-mir-697
- mmu-mir-6975
- mmu-mir-6979
- mmu-mir-6982
- mmu-mir-6997
- mmu-mir-7001
- mmu-mir-7002
- mmu-mir-7024
- mmu-mir-7026
- mmu-mir-7037
- mmu-mir-7041
- mmu-mir-7058
- mmu-mir-7073
- mmu-mir-7087
- mmu-mir-719
- mmu-mir-7220
- mmu-mir-7227
- mmu-mir-7671
- mmu-mir-7674
- mmu-mir-7675
- mmu-mir-7b
- mmu-mir-8094
- mmu-mir-8119
- mmu-mir-99b
